LCTS5
Homo sapiens, LncTarD

Negatively regulated targets (1):
- INO80 (INO80 complex ATPase subunit): Non-small cell lung cancer, interact with protein, cell viability(+);cell migration(+);tumor growth(+);cell proliferation(+); PMID 32305524
